primary palate development
Gallus gallus, Gene Ontology annotations

The process whose specific outcome is the progression of a primary palate over time, from its formation to the mature structure.

Identifier: GO:1903929
Synonyms: primary palate process development
Parent terms: is a roof of mouth development
Aspect: biological process
Evidence codes: IMP mutant phenotype

Genes annotated directly (1):
- WNT11 (Wnt family member 11): involved in, IMP (occurs in maxillary process mesenchyme) PMID:25008326
